# chromosome 15q24 deletion syndrome

Organism: Homo sapiens
Source: Alliance of Genome Resources disease annotations
Evidence codes: IAGP association of genotype and phenotype

A chromosomal deletion syndrome that is characterized by dysmorphic facial features, intellectual disability and seizure, has material basis in autosomal dominant inheritance of mutation in the SIN3A gene causing partial deletion of the long arm of chromosome 15.

Associated genes (1):
- SIN3A (SIN3 transcription regulator family member A): implicated, IAGP

Identifier: DOID:0060395
Synonyms: 15q24 deletion; 15q24 microdeletion; 15q24 microdeletion syndrome; interstitial deletion of chromosome 15q24; SIN3A-related condition; SIN3A-related intellectual disability syndrome
Parent terms: is a autosomal dominant disease; is a chromosomal deletion syndrome; is a intellectual disability
